Gene list: U138 (part 1 of 2)
Species: Homo sapiens
Database: Harmonizome dataset BioGPS Cell Line Gene Expression Profiles
Description: Human glioblastoma cell line; established from a 47 years old human male. (BRENDA Tissue and Enzyme Source Ontology, BTO_0002127)
Set type: cell line
Association: gene-cell line associations by differential expression of gene across cell lines
Measurement: gene expression by microarray

High expression (967):
ARHGAP22, HSPB6, PARP3, SLC9A5, SNAPC2, ZNF668, CLEC3B, ANPEP, RNF24, DOK5, FLRT2, TRIM3, PRELID3A, SEMA4F, LDB2, TGFBR3, STARD5, ARHGAP24, DPT, EBF2, NKX2-2, PCOLCE, SYNC, KCNMA1, TRDMT1,
OMD, RORB, HSPB7, RAD51B, TBC1D19, ZNF654, ZNF329, GRIN2A, CAPN5, PLPP3, FBXW7, COPS8, GPR39, COPZ2, IFFO1, KLF12, UBE2E3, PRG3, BAD, SYDE1, IMPACT, DLGAP4, PPDPF, VAMP4, POLR2J2,
PIGT, MDFIC, EFEMP2, TSPO2, RNH1, RHBDF1, PDAP1, CYP21A2, C1GALT1, TSPAN5, UBC, ZKSCAN5, AHNAK, CYB5R3, ADRA2B, KCNC3, CHMP2A, CRIP2, FOXN1, SH3BGRL3, AMZ2, SOCS5, C11orf68, TCL1B, MFAP2,
OR1G1, SLC9D1, PCDHGC3, RRAS, SYPL1, ARL2, SRD5A3, ECE1, CLCNKB, FHIP2B, ARHGEF40, ANGPTL2, CDH18, TCN2, HTR2A, PCSK1, SCARA3, FGGY, SNED1, CFH, TNFSF12, ANKH, AK5, FOXC2, FOLR3,
LRRC32, LAMA2, C1orf54, ZNF250, AR, MEOX2, VSTM4, PCDHGA3, LOC730101, RHCE, FZD8, HRH1, PLA2G15, BPGM, TUBG2, GLT8D2, TK2, APH1B, POLR2L, SDC2, AK1, MAP3K3, GGT5, FLJ20712, OSBPL7,
ZNF132, FGF5, ASAP1-IT1, OPN1SW, STEAP3, PDPK1, PACSIN3, CYBRD1, C1orf216, ITIH1, IFT38, STRADA, FOXI1, TBC1D17, ARPC1A, MMP2, SS18, FCHSD2, SNX17, CHMP3, H1-3, PNKP, CD59, CYP20A1, POLI,
MCFD2, NEU2, TMEM242, DYNC1I2, KLF4, MIOS, CEP250, SEL1L, NRSN2, NPTX1, BRD4, TOR1B, APPL2, G6PC2, BEST2, CST5, ELMO2, EMP3, ATP2A1, APLP1, FJX1, SPMAP2, LOXL1, PRR16, PACS2,
RAB11B, GAS1, RRAGB, PRRX1, NCS1, GREM2, CLIC2, ZFYVE9, UBA7, TENM1, DCN, ACOX3, NDNF, SCG5, ITGA10, KLHL22, ZNF446, RCAN3, DNAJC17, DOCK4, ANKRD12, CRHR1, RASA3, IL17RC, VN1R1,
FFAR3, SLC2A4RG, PIGV, FN3KRP, DNASE1, SHOX, GSTM2, LTBP1, IFT122, EPB42, LMNA, ODF1, VTI1B, CST8, ELK3, ZBTB32, LILRA6, GRID2, LRP1, KLHL11, MAPKAPK3, DYNLRB1, CHMP6, EXTL2, ZNF34,
DRAP1, CACNA2D1, FARS2, QSOX1, FZD1, TPGS2, SGCE, TAAR5, ZEB1, ANXA5, CD302, NUMB, IFNAR1, H2AC18, RFX1, ITGB1BP1, KCNK13, SDF4, SOX12, SMPD1, AMOT, IFT52, TPD52L2, GC, ANO10,
COPS6, ZNF324, B4GALT2, ZFR2, CHP2, TGFBR2, OAZ2, TLR8, ATRAID, RAB11FIP5, OR1A1, PREPL, SLC25A12, RASA4, MAP4K4, STAM2, RBPJ, MC2R, PCDHB3, EPHA7, MMP16, GSTM1, RPL3L, HCRTR2, HLF,
ZNF500, ADTRP, VPS9D1, BBS9, MFAP4, PVALB, METTL16, MAFB, EPHA5, PDGFRA, MAGI2, OLFML3, KCNB1, STAT2, CDKN2D, ITGBL1, HERC2P3, FLVCR2, JHY, CCDC15, MYOM2, IDUA, SCRN3, HAS2, SHISAL1,
NKG7, MAPKBP1, USP9Y, BRD3OS, CD99, AMBP, GCGR, KLRG1, CA6, PPP3CA, PCDHB11, SAA4, DCUN1D4, BMP15, TNXB, SLC13A4, ITFG1, ARF5, KCTD2, BOK, SNX13, B4GALT6, CRYBG3, ACTR10, DDB2,
PSD3, SGCD, KIF3B, TNNT1, SGPP1, RNF114, SERTAD2, ARL6IP5, NPC1L1, GFI1B, ATG14, TPM3, GP9, CSF1R, MYO1C, PRY, SEPTIN11, SCNN1G, ECM1, GLTP, CCIN, HESX1, RETN, CD151, MAFG,
KLK14, CNTNAP1, GRIN2D, RORA, RGS3, PAQR5, MAN1B1, CA12, MYBPH, CCDC85B, S100A10, IRGC, KRT3, HEPH, TRIM21, TMEM43, ARHGAP1, BMAL1, ARHGDIG, LANCL1, TACR3, ADAM30, SNX16, ILK, RAB13,
ACKR1, ACO1, SERF2, GALNS, RNF141, FAM90A1, GABRB1, HCN2, COL6A1, CHODL, SPHK2, POGLUT1, GEM, RAPGEF1, BBS4, CYP2A7, ASIC2, PKIG, IGFBP6, TCTN1, AIDA, LAMA4, KCNG1, SERTAD3, CPQ,
VGLL3, ZSCAN5A, TCF7, DPY19L2P2, KIR3DL1, DGKA, UST, TMEM8B, ACP5, PGPEP1, LRRC15, SNAP25, ADCY8, HLA-DRB6, MEGF6, LRFN3, CCN4, ABCA8, PHEX, SUGCT, COLEC12, PDK2, GDAP1, OGFOD3, BTN3A3,
ENPP2, SLC39A9, NCAM1, HEXA, CEP131, HAAO, IFT57, NTAN1, GADD45GIP1, TBX21, AGRP, SCN5A, CAV1, FKBPL, OSBPL1A, PTENP1, ATP2B4, MYL2, GNAI2, CTBP1, MVP, SHROOM2, CZIB, SNX29, ZNF395,
C3orf18, SHH, HOMER3, ARSF, SGCB, SPRED2, PMM1, CTSB, PDE6G, PRDM5, BPI, SOCS7, TLX3, RAMP2, CTLA4, BTG4, EEF1AKMT3, CHAT, SOCS6, RAB22A, PIGR, BNIP3L, DAD1, OTUD7B, MYO9A,
SLC35H1, SOS2, STS, WASHC3, STOML1, COL6A2, VEGFB, RIN1, COG4, CLIC1, COL16A1, ARHGAP44, PRPH2, GPC1, PPP4R1, PROZ, SERINC3, GLI3, CHAD, PLG, NUPR1, CBLB, NTN1, CENPS, RDH16,
SEMA7A, WNT3, EXOC5, DPYSL2, COL9A1, RPS6KA2, EIF6, NPHS2, SMAD4, GPR21, LDHA, PCNX4, ADAT1, ZFTA, TOR1AIP1, SERPINI1, PNMA1, CELP, CRLF2, TRPS1, CNBP, REN, EMP1, ARL2BP, SH2D3C,
YWHAQ, QTMAN, GET3, MXD4, SKI, CERK, TXNRD3, EFNA5, EDNRA, DTNA, TMPRSS15, RGS4, ARHGAP6, ARC, PTPRN2, PML, EMILIN1, PAPPA, MMP1, GALK1, RPL13P5, RGS17, TMEM53, CD33, KRT14,
ABCC9, ZFP69B, STX1A, SH2D1A, MME, CPEB1, SHOX2, P3H3, BET1L, ZNF778, IL11RA, ARR3, NFIC, GPX1, FKBP1A, GAS2L1, SRBD1, PDLIM2, LGALS1, ZHX3, PTPRM, TTLL1, KLK8, DPF3, TRIOBP,
YWHAB, ERI3, ZCWPW1, VWF, LOC145678, CFAP45, LPAR1, TSR3, SGSH, CTBS, RAB35, LEFTY1, PAX7, PSEN1, TMEM47, KDSR, SLC2A10, APOBR, HPCAL1, RALB, NRN1, MT4, BLCAP, NRG2, THY1,
FSHR, CLGN, TADA3, CHST5, MBD5, ZNF136, RHBG, DNASE2, BPNT2, DNAL4, SPTA1, TSPAN4, LOC100131532, RNASE4, HDAC11, DDAH2, SCPEP1, LGALS3, DHRS7, CD47, GJA9, CALR, ITGA8, TECPR2, FKRP,
AHSP, QTRT1, DOK1, FGF16, PLCB1, APOBEC1, MGAT2, KCTD9, ZNF180, ITGA3, TMBIM1, SORBS3, HGFAC, FIS1, HCFC1R1, TAC3, RCVRN, CSPG4, CETN1, FAM114A1, DMPK, ABL1, PAPPA2, TCP11L1, WDR83OS,
GRIP2, APOL3, PIAS3, CDC27, MMP14, STK16, VPS50, CTSW, MGST3, GPR132, DNAJB4, UBE2M, FOXF2, BPHL, ALK, GCC1, CDH11, CDK20, PPM1A, MOCS3, MAB21L1, TMPRSS11D, CHRDL1, KCNK2, EN1,
THBS3, CLSTN2, PDE3A, TTLL7, EEF2KMT, ANGPT1, PTGER2, MAMLD1, NAP1L3, FAP, CLCN6, NALF1, LOXL3, MAP3K6, IGKV3-20, PIN1, PDGFC, ATP6V0D1, CFAP74, USP4, EFL1, ATP6V1G2, CLC, KLHL21, EVA1B,
SVIL, FAM3C, TCEA2, KLHL12, LOC100129361, FIBP, INHBC, COPS7A, HSPB2, GFPT2, GMFB, RALY, FAM124B, CTSL, PRMT7, SYNJ2BP, ID2B, VEGFC, ZNF248, NEK11, CPED1, UBL3, UEVLD, FCN3, GPT,
HTR1F, AGBL5, PGP, MAVS, MYOC, PSMA7, GRIK3, VAPA, ZC2HC1A, H3C8, CDK14, ZC3H14, PPM1F, KRT83, SEC22A, CDX1, FAAP100, CLCF1, P2RX6, TMEM115, ADGRL2, RHOC, RNASEL, RBFOX2, ARSB,
GPSM2, IFT70A, YPEL1, TM9SF4, PRKCA, KRT76, SAG, ZNF410, PRSS23, CALU, CAPNS1, DNASE1L2, LY6G5C, FAM215A, ACVR1, GSN, DYRK3, AARS1, WDR45B, KCNA1, SSX2IP, PKM, P4HB, KIAA0930, CREB3L1,
RASL11B, PTGFR, SNIP1, ADM, BCL7C, LARP6, BMERB1, MMP24, KRT13, ARPC4, TACC1, SLC35A5, GRM2, FAT4, COL1A2, DNAI2, PRKACA, HK1, HTRA1, ZIC1, ST6GALNAC5, IFI44, KDM5D, SLITRK5, MN1,
ZFPM2, KCNJ2, KITLG, STON1, HGF, PCDHB6, CHM, COL14A1, SMAD2, DPYD, MAGEA10, MED22, TP73, PDGFRB, TNS2, TM4SF5, AQP9, GNAI1, RTF2, KLF8, SAYSD1, MR1, BCAS4, NAGK, TMEM158,
BBS7, FLOT1, DNAJB2, STX4, NAA80, RPLP1, CCNG2, RLBP1, CRADD, MEF2A, ABCA2, TAF6L, PIGZ, EPHA4, RAD52, NID2, FBN1, DET1, PYGB, RAB27B, DRICH1, DENND5A, CLXN, NXF2, SSUH2,
TPM4, BIRC5, ABHD14A, CDKN2C, PLPPR1, JAM2, FOXN2, RAB40C, TMX4, AGFG2, OR2C1, SERHL2, CABP5, WDR1, PHYHIP, BTNL2, CD300C, SMPD3, MUL1, GPR12, PCDHGA9, TGM3, SIL1, FBXO3, ACYP2,
EFHC1, CTSA, WNT5A, PCNP, TMEM120B, ARHGDIA, P2RY4, NR1I3, STUB1, OR52A1, MSRA, ENG, SPA17, PHF20, HEMK1, NPTN, ACTL7A, GM2A, SLC30A9, CRYBB2, PLA2G2D, EGFL6, PSMC3, OAZ1, HIGD1B,
RNF170, TAF6, PLPPR4, CACNB4, STXBP3, PPP1R3C, TTPA, TREM1, SLC26A10P, SOCS2, CASQ2, ADAM15, PLAG1, DXO, PLEKHM1, USP20, CPNE1, SNTB1, ASPSCR1, TNS1, ANKRD40, ZNF221, KCNH1, KIAA1549L, FAM89B,
CEP112, RARG, SBF1, JCHAIN, MOXD1, PRSS12, GHR, MAP3K7CL, BGN, PTGIS, AOX1, ZNF747, IL6R, BAALC, SERPINB7, CHST1, NOVA1, PLEKHF1, TPSG1, ELSPBP1, SRPK2, SYNDIG1, CBX2, CLIP2, TP53TG1,
MDK, OR2S2, PKN1, LOX, NAGPA, GDF2, DCAF17, C21orf91, KCNN4, FST, DNM2, PRDM11, FKBP9, VCPIP1, BANP, ADPRH, STT3A

Low expression (2683):
HCK, RPS23, CAVIN2, AHSG, RARRES2, FXYD2, SPP2, CCDC85C, CES1, SEMA3B, CSF3, C3orf36, SOHLH2, EDN3, MYL12A, SPX, SVEP1, ASIC4, TNR, STAG2, CLCN1, SALL2, IGLV4-60, TBX4, KIF21B,
FOLH1B, RPL37, ARHGAP25, KRT15, GCNT4, BTF3, TAS2R10, RRP1B, CELA3B, GATA4, SLC9A3, TAF15, SACK1E, ITGAX, RASSF4, ARSD, HYMAI, TIMP4, NSA2, MAP4K2, CD84, NFKBIB, PSG6, NRTN, CCL17,
CCT8, FCGR2A, RAD54L2, CEBPE, MED1, MSI1, OSBPL9, DENND3, PPIL6, SPTBN2, RAB15, RHBDF2, CAPN9, EPB41L4A, MIR622, ABCA11P, SETD3, CAAP1, ADRA1A, ZIC4, EPHB6, MSH3, FHL5, BCAM, PPP1R13B,
NLGN3, GPR22, TBXAS1, EVI2B, CYRIB, ERBB4, ALB, ZNF813, RGS14, PPWD1, PFAS, RAB4A, GUSBP3, MFSD12, MAST3, IGLV6-57, PAX2, CLSTN3, ATP2A3, LIG4, PPP4R3A, CSH1, BAZ2A, TONSL, HERC5,
NBR2, RBM4, PSMD5, RARB, CYP17A1, LRCH1, CALB1, SULT2A1, CORO2A, C6orf15, THBS4, GABARAPL3, IRF8, NPM1, STAP1, FGB, NKX6-1, GSN-AS1, MUC6, CCL21, FOXL2, ACACA, PRSS2, TBCA, FAM169A,
RPL39, CBFA2T3, DUX4L8, MAP3K9, DOK4, PARP8, MTHFS, PCDH11X, CPLX2, TCL6, EML2, NPVF, SH3GL3, KDM7A, FRZB, FAM222B, IL1B, SPAG6, CCL25, NAP1L2, CSF2RA, COX7C, SEMA4D, DENND6B, SYNGR2,
BEST1, NKRF, XRCC3, CADM4, HOXA3, RPL26, CD1E, PHKA1, EGLN3, RAPGEF5, SH2B1, LAMB4, TUBB7P, HSD17B6, CCR5, RBM38, SLC28A2, POLL, HEMK2, ZNF609, PLAA, ST20, H3C12, CNTN6, RPAIN,
FXN, MPZ, IDI2-AS1, IGFALS, TXNRD1, NR0B1, UTP14A, HOXD13, KCNH2, TP63, NSD3, MFSD6, KLHL9, SAGE1, TNFRSF9, FOXO4, MYBBP1A, SINHCAF, GPR135, BTBD8, CDH8, MAL, DHFR, CYP3A5, CRHR2,
LOC100287590, MAOA, DLG4, PDE4D, ELMO1, RPL27A, FRS2, NPR1, BMP8B, YIPF6, BDKRB2, PLXNC1, STEEP1, EFCC1, H2BC8, OLR1, SBSPON, ARHGAP4, NSUN5, CLIP4, SLC68A1, FADS2, RASGRP2, PRR14L, ZNF362,
GPR183, OAS2, FOXF1, MYCT1, DUSP13B, IFNA10, MAP2, CNTLN, TSHZ2, ACSL5, MCCC2, MYO3A, ITPR1, WT1-AS, FAM30A, VPS53, IFNA16, MAGEB3, LTA, SAA3P, SERPINB10, LOC100294145, PLD1, FGF14, AURKC,
DPEP3, MATCAP2, CD72, ZNF675, SLC30A4, FLJ11292, CST6, SPRR2C, HOXC13, FAM106A, KIF3A, NIPSNAP3B, SUV39H2, HDAC6, NACAD, DICER1, NHERF1, ATP10A, IPCEF1, PIPOX, GTF2A1, DKC1, G0S2, SECISBP2, PSORS1C1,
KLF15, SLC16A6, ITGB3, TSPAN7, REG1A, CLDN4, EDA, ATP5PO, ZSWIM8, WNT2, LDLRAD4, CLEC10A, CFD, C1orf56, LOC257152, BMP8A, SAMD14, CABP1, PART1, UTF1, C10orf95, NFE2, LY6G6E, ANKRD7, KIAA0087,
CCDC57, CCNT1, CDK12, COL18A1, CCDC186, NCKAP1L, SSTR5, GPD2, TJP3, CLIC3, VPREB3, TMOD1, WNT2B, EDA2R, UBASH3A, MACROH2A2, FGD6, BCOR, ABCB11, ZNF492, EMX2, KATNIP, FA2H, XIAP, PTPRS,
INSL5, KLK15, GCLC, SEPTIN4, LCP1, DYRK1B, SREK1IP1, LFNG, NRXN1, LATS1, PROP1, PCLO, MYH2, SUZ12, NOL6, ITPK1, DPH2, LINC01565, PITX2, MYF5, PEG3, ATP8B3, SPRYD7, RGN, NAA10,
PDK3, LOC100131510, CGREF1, PTPRD, PCK1, CPEB3, CCDC198, INSR, PPIEL, GMFG, CDC14A, SNRPN, IL23A, PTCRA, SULT1E1, IL1RAPL1, TSPYL5, PELP1, MCOLN3, CHD5, SCTR, ZNF254, ZMYM2, SLC25A4, KIAA0485,
ERN1, RPL10L, BTF3P11, DTNB, APBA2, B3GALT5, AVIL, NKX2-1, SLC13A2, RRP1, ATP7B, NRXN2, CBARP, VASH2, BFSP1, WFDC8, ADARB2, BMS1, MGP, AIFM1, ENTPD2, RUNX1-IT1, ACBD4, ACLY, ALDOAP2,
RBBP5, AQP6, MMP13, DSPP, ADIRF, SMG1, SBNO2, NUDT13, CLSPN, MED12, C8G, ZNF208, CYP4F8, TGM5, IGHA1, LZTS1, IGKV1D-8, LOC202181, MATK, DOCK2, HERC3, NABP1, DLG2, DLEC1, CCL27,
HIP1R, CERS4, INSL4, PDGFD, GLP1R, CARTPT, NDUFB1, DCAF1, CELSR1, FCN2, PSTPIP2, TFR2, SIM1, FPR2, GRTP1, S100A9, CILP, LY75, SNRNP200, RCE1, RBPJL, GCA, C17orf75, CPA1, LY6D,
MDN1, IFNA4, SETD6, PRSS16, MYOT, LINC01558, NEUROG1, PODXL2, ALPI, MTSS2, PRRG2, UGT2B17, SHB, HOXA7, SLC12A7, RAI1, OAS1, GRM4, RASSF9, LONRF3, ALLC, SLC6A5, ABCG4, SLC8A2, ATG2B,
LCN1, STAMBPL1, TMLHE, ZMYM5, LGALS8, CLCN5, PP14571, CXCL5, FZD3, LBR, WSCD1, IFT74, FAM234B, SNX29P2, CCNA1, AGER, NOVA2, NLGN4X, DRC11, LYL1, PPEF2, CYB5A, PHAF1, SYNRG, SLCO1C1,
SZT2, TRPV6, CSRNP3, STAG3, PRKN, TUBAL3, ABCA5, ADPRM, IL22RA1, TRAPPC6A, TAS2R9, TPD52, CLMN, IFNA17, HCG9, HAND1, KCNA4, SIRT4, RBM15, ATP5MC3, STRN4, STX17, ZMYM3, CCL16, LRP6,
PLAAT1, CRYBA4, ACADS, ALS2CL, PAK3, NR1I2, GYG2, HPCAL4, C3orf52, CORO7, RARRES1, GPR25, SHTN1, PADI3, FABP1, MRTFA, NSUN7, PQBP1, FRK, COLEC10, RBP3, MAP3K1, AKR1C4, H2AC25, TBC1D22B,
SLC6A16, ARAP3, HOMER1, MAGEA4, PTAFR, IL32, LILRA2, ASMT, MAP3K8, KLK1, GAS8-AS1, ABCB4, FLJ21369, PTPRJ, BTBD18, TRIM14, LILRA4, MTAP, RIMS1, SPIN2A, DNAAF8, ADGB, PLA2G2F, HTR2B, TAF9,
RASL12, TAF1, TNFSF14, TAF7, SLC28A1, PFKFB3, LRP2, GOSR1, LMO1, IGF1, COMP, RPS15A, ICOS, BTK, SOX3, ABITRAM, DMRT1, CRX, RPL38, CCL18, H4C7, SERPINI2, GUCA2A, TPPP, PPP1R3A,
DAZAP1, INTS1, VAMP1, KCNC4, CNKSR1, PTGES, TCOF1, IL10, ADAMTS8, DGKQ, EPB41, IL2RA, DOCK6, NSUN5P2, SORBS1, PPAT, EAF2, TSR1, ESRRA, LOC284244, POU4F3, DYM, AZGP1, DHCR7, TTC22,
NPPB, MRPL52, FCGR1A, ZFYVE16, SHANK2, PSMC1, GFM1, HMGCR, IL5, TRPM6, TRAF2, FAM163A, AGAP2, PTPRT, FEZ1, DSC2, SFTPD, ANKRD36BP2, PIWIL2, SLC15A1, EHD4, PTPRN, POLR2J4, GIPC2, HNRNPK,
ITGB8, GABRB3, RAB33A, WWC2, PRKCZ, PRB3, UCP3, MTG1, MMP25, VNN3P, SLC25A13, PRLR, HOXB3, ZNF696, PPP4R4, RPS16, TMEM156, SLC18A2, CYP4A22, STAR, TRBC2, S100B, ARL15, FMO2, UBAP2,
SCD, H1-1, SIRAL2, ERG, CADPS, RAVER2, PCP4, RBM7, GCK, PMP2, KLHL36, COL10A1, FGF17, TNN, DRC8, MRPL39, KRT84, TRIL, MRS2, LRAT, IL37, DSG1, ZNF124, ZNF711, KIAA0509,
EPCIP, VIL1, FLT1, GIPR, FOXE1, CCDC71, TACR2, RBMY2FP, HR, TAT, RNF186, SEMA6A, ACVRL1, LPCAT1, MAP3K10, PTCH1, HPS6, PDIA2, PAX9, C11orf16, SETD1A, F2RL3, LINC00115, SCGB2A1, CRYGB,
CARD14, ZNF33B, IL6, KCNQ1, TNFRSF17, EXPH5, PDX1, WAS, PFKFB2, CCNJL, ABO, ZNF140, HES2, CDKN2B, ARMCX4, LILRP2, FGFBP1, SLC14A1, ADAMDEC1, NYNRIN, CORT, MGAT4A, INS, DNAAF5, PLCH1,
MTREX, KIAA1661, EXOC6B, CELSR2, IFNAR2, CACNA2D2, GARNL3, HECTD4, AGBL2, NPY5R, NSUN6, DMP1, ABI3BP, RABEP1, ORM1, UBR4, CRISP2, C1orf116, IFNA2, PRX, UTRN, SCG2, LTB, P2RY1, ABCG5,
LILRB5, ZNF234, LEP, LAS1L, PPP1R26, BCL2L11, PLSCR2, CXCR2, KLF5, PLAAT2, CEACAM1, LBX1, IRAK3, ASIC1, SIRPG, MYL1, H4C13, SLCO1B1, PPP1R16B, IGSF1, TULP1, RGS7, TDRD1, CLUH, ROR2,
CRISPLD2, HNRNPF, FAM224A, AACS, C2orf72, ADRB1, GNG7, SLIT3, ZDHHC11, NSUN5P1, TP53TG5, FGFR3, HIPK2, ANKRD26, CYLC1, CDH15, DDX24, H1-6, DLX4, SPAG8, YY1, MYOM1, NXN, MYH7, LPA,
CXCR6, TMEM151B, ACSBG1, KCNB2, LINC00597, AQP5, MAP9, ARHGEF26, ART4, CDADC1, TSPAN8, SP140, CDH9, HK3, WHRN, C5AR1, ROBO4, TSGA10, CCDC9, CPPED1, KCNN3, CCDC68, EDN2, PUM3, HAUS7,
ICAM4, PAIP2B, VWA8, NOTCH1, MVD, DDX4, OLFML1, SGCG, CD37, AADAC, DGKB, ZAP70, BRWD1, PIK3C2G, AMBN, SERPINA1, SLC39A4, IL18, GJA8, PPEF1, RAG1, CRYGD, TERT, NDUFS4, HAUS5
